Organism: Rattus norvegicus
Source: Gene Ontology annotations
Aspect: biological process
Evidence codes: IEA electronic annotation; ISO sequence orthology

Genes annotated directly (4):
- Ltf (lactotransferrin): involved in, ISO
- Sirt6 (sirtuin 6): involved in, ISO
- Six2 (SIX homeobox 2): involved in, ISO
- Sox9 (SRY-box transcription factor 9): involved in, IEA; ISO

Genes annotated directly: acts upstream of or within, ISO (6):
Dspp, Mustn1, Comp, Scube2, Lef1, Pbxip1

GO term: positive regulation of chondrocyte proliferation
Any process that increases the frequency, rate or extent of the multiplication or reproduction of chondrocytes by cell division, resulting in the expansion of their population. A chondrocyte is a polymorphic cell that forms cartilage.
Identifier: GO:1902732
Synonyms: positive regulation of cartilage cell proliferation; positive regulation of chondrocyte cell proliferation; up regulation of cartilage cell proliferation; up regulation of chondrocyte cell proliferation; up regulation of chondrocyte proliferation; up-regulation of cartilage cell proliferation
Parent terms: is a positive regulation of cell population proliferation
Regulates: positively regulates chondrocyte proliferation
